# insulin-like growth factor binary complex

Organism: Macaca mulatta
Source: Gene Ontology annotations
Aspect: cellular component
Evidence codes: IEA electronic annotation

A complex of two proteins, which in animals is 50kDa and consists of the insulin-like growth factor (IGF) and one of the insulin-like growth factor binding protein-1 (IGFBP-1), -2 (IGFBP-2), -4 (IGFBP-4) and -6 (IGFBP-6). The complex plays a role in growth and development.

Genes annotated directly (1):
- IGFBP6 (insulin like growth factor binding protein 6): part of, IEA

Identifier: GO:0042568
Synonyms: IGF binary complex
Parent terms: is a insulin-like growth factor binding protein complex
